# immunodeficiency 99

Organism: Homo sapiens
Source: Alliance of Genome Resources disease annotations
Evidence codes: IAGP association of genotype and phenotype

A combined T cell and B cell immunodeficiency that is characterized by the onset of recurrent sinopulmonary infections in early childhood and that has material basis in homozygous mutation in the CTNNBL1 gene on chromosome 20q11.

Associated genes (1):
- CTNNBL1 (catenin beta like 1): implicated, IAGP

Identifier: DOID:0061069
Synonyms: IMD99; immunodeficiency 99 with hypogammaglobulinemia and autoimmune cytopenias
Parent terms: is a autosomal recessive disease; is a combined T cell and B cell immunodeficiency
